MCU (Homo sapiens): relations recorded in MSigDB transcription factor motif sets

MCU has its expression controlled by ETS2; GATA1; GTF3A; HNF4A; MEF2A; NF1; SP1.